Organism: Homo sapiens
Source: MSigDB 2026.2.Hs, GO biological process

Members (10):
- ALDH4A1 (aldehyde dehydrogenase 4 family member A1)
- OAT (ornithine aminotransferase)
- PYCR2 (pyrroline-5-carboxylate reductase 2)
- PRODH2 (proline dehydrogenase 2)
- ALDH18A1 (aldehyde dehydrogenase 18 family member A1)
- PYCR1 (pyrroline-5-carboxylate reductase 1)
- NOXRED1 (NADP dependent oxidoreductase domain containing 1)
- DAO (D-amino acid oxidase)
- PYCR3 (pyrroline-5-carboxylate reductase 3)
- PRODH (proline dehydrogenase 1)

Set: GOBP_L_PROLINE_METABOLIC_PROCESS
L-proline metabolic process
Exact source: GO:0006560
